Organism: Bos taurus
Source: Gene Ontology annotations
Aspect: biological process
Evidence codes: IBA biological aspect of ancestor; IEA electronic annotation

Genes annotated directly (4):
- IL2RG (interleukin 2 receptor subunit gamma): involved in, IEA
- IL7 (interleukin 7): involved in, IBA
- IL7R (interleukin 7 receptor): involved in, IBA; IEA
- JAK3 (Janus kinase 3): involved in, IEA

GO term: interleukin-7-mediated signaling pathway
The series of molecular signals initiated by interleukin-7 binding to its receptor on the surface of a cell, and ending with the regulation of a downstream cellular process, e.g. transcription.
Identifier: GO:0038111
Synonyms: IL-7-mediated signaling pathway; interleukin-7-mediated signalling pathway
Parent terms: is a cytokine-mediated signaling pathway; part of cellular response to interleukin-7
